# P00024 Glycolysis

Organism: Rattus norvegicus
Source: miEAA, miRWalk Pathways mature

microRNAs (1):
rno-miR-122-5p
